Organism: Rattus norvegicus
Source: Reactome, Enrichment Map gene sets
Note: members projected from human orthologs

Genes (20):
- Cct2 (chaperonin containing TCP1 subunit 2)
- Cct3 (chaperonin containing TCP1 subunit 3)
- Cct4 (chaperonin containing TCP1 subunit 4)
- Cct5 (chaperonin containing TCP1 subunit 5)
- Cct6a (chaperonin containing TCP1 subunit 6A)
- Cct6b (chaperonin containing TCP1 subunit 6B)
- Cct7 (chaperonin containing TCP1 subunit 7)
- Cct8 (chaperonin containing TCP1 subunit 8)
- Csnk2a1 (casein kinase 2 alpha 1)
- Csnk2a2 (casein kinase 2 alpha 2)
- Csnk2b (casein kinase 2 beta)
- Gnb1 (G protein subunit beta 1)
- Gnb2 (G protein subunit beta 2)
- Gnb3 (G protein subunit beta 3)
- Gnb4 (G protein subunit beta 4)
- Gnb5 (G protein subunit beta 5)
- Pdcl (phosducin like)
- Rgs7 (regulator of G-protein signaling 7)
- Rgs9 (regulator of G-protein signaling 9)
- Tcp1 (t-complex 1)

Pathway: Cooperation of PDCL (PhLP1) and TRiC CCT in G-protein beta folding
Identifier: 10186699
